nucleobase transmembrane transporter activity
Bos taurus, Gene Ontology annotations

Enables the transfer of a nucleobase, any nitrogenous base that is a constituent of a nucleoside, nucleotide, or nucleic acidfrom one side of a membrane to the other.

Identifier: GO:0015205
Parent terms: is a transmembrane transporter activity
Child terms with annotated genes: purine nucleobase transmembrane transporter activity (6); pyrimidine nucleobase transmembrane transporter activity (5); nucleobase:monoatomic cation symporter activity (3)
Aspect: molecular function
Evidence codes: IEA electronic annotation; ISS sequence or structural similarity

Genes annotated directly (2):
- SLC29A2 (solute carrier family 29 member 2): enables, IEA
- SLC29A3 (solute carrier family 29 member 3): enables, IEA; ISS

Further genes annotated to more specific terms (4):
- SLC28A2 (solute carrier family 28 member 2)
- SLC28A3 (solute carrier family 28 member 3)
- SLC29A1 (solute carrier family 29 member 1)
- SLC43A3 (solute carrier family 43 member 3)
